# Posttranslational regulation of adherens junction stability and dissassembly

Organism: Homo sapiens
Source: Harmonizome dataset PID Pathways
Set type: pathway
Association: protein-pathway associations from curated pathways
Measurement: association by literature curation

Genes (48):
CABLES1, BDNF, DSP, CTNNA1, SRC, MMP7, HRAS, CDC42, RAC1, ZBTB33, RIN2, CDH2, NTRK2, CTNND1, RET, CASP3, SNX1, GNA13, PTPN6, IGF1R, CBLL1, EGFR, IGF2, DNM2, RAB5A,
MEP1B, ABL1, ROBO1, JUP, MET, NME1, GNA12, RAB7A, IQGAP1, TIAM1, HGS, ADAM10, CDH1, PTPN1, SLIT1, EGF, ARF6, FYN, CREBBP, MMP3, GFRA1, GDNF, CTNNB1

Link: http://public.ndexbio.org/#/network/ebb21a59-6194-11e5-8ac5-06603eb7f303
